Gene set: adenosine deaminase activity
Species: Homo sapiens
Database: Harmonizome dataset GO Molecular Function Annotations 2023
Description: Catalysis of the reaction: adenosine + H2O = inosine + NH3. (Gene Ontology, GO_0004000)
Link: http://amigo.geneontology.org/amigo/term/GO:0004000
Set type: molecular function
Association: gene-molecular function associations from curated gene annotations
Measurement: association by literature curation

Genes (10):
ADA, ADAD1, ADAD2, ADAR, ADARB1, ADARB2, ADAT1, LACC1, MAPDA, TADA2A
